Organism: Homo sapiens
Source: DisGeNET, all sources
Class: Neoplastic Process

Score 0.1 to 0.3 (7):
ADH1B, HLA-DQB1, CDKN2A, KCNC4, TP53, WDFY3, H3P10

Score below 0.1, mostly text-mined (76):
- EGFR (epidermal growth factor receptor)
- SMUG1 (single-strand-selective monofunctional uracil-DNA glycosylase 1)
- IL1A (interleukin 1 alpha)
- MIR122 (microRNA 122)
- BCL2 (BCL2 apoptosis regulator)
- ESR1 (estrogen receptor 1)
- HLA-DRB1 (major histocompatibility complex, class II, DR beta 1)
- MDM4 (MDM4 regulator of p53)
- PIK3CA (phosphatidylinositol-4,5-bisphosphate 3-kinase catalytic subunit alpha)
- TGFB1 (transforming growth factor beta 1)
- TP73 (tumor protein p73)
- CD274 (CD274 molecule)
- ARHGAP24 (Rho GTPase activating protein 24)
- NAT2 (N-acetyltransferase 2)
- ADH1C (alcohol dehydrogenase 1C (class I), gamma polypeptide)
- ADH5 (alcohol dehydrogenase 5 (class III), chi polypeptide)
- NR0B1 (nuclear receptor subfamily 0 group B member 1)
- ALDH2 (aldehyde dehydrogenase 2 family member)
- ATR (ATR checkpoint kinase)
- CCND1 (cyclin D1)
- CASP3 (caspase 3)
- CASP8 (caspase 8)
- CRP (C-reactive protein)
- CTNNB1 (catenin beta 1)
- DSP (desmoplakin)
- E2F1 (E2F transcription factor 1)
- TYMP (thymidine phosphorylase)
- ERCC1 (ERCC excision repair 1, endonuclease non-catalytic subunit)
- FOXM1 (forkhead box M1)
- GSTM1 (glutathione S-transferase mu 1)
- GSTM3 (glutathione S-transferase mu 3)
- GSTP1 (glutathione S-transferase pi 1)
- HLA-DQA1 (major histocompatibility complex, class II, DQ alpha 1)
- IL1B (interleukin 1 beta)
- IL2 (interleukin 2)
- IL10 (interleukin 10)
- KRAS (KRas proto-oncogene, GTPase)
- LEPR (leptin receptor)
- MCL1 (MCL1 apoptosis regulator, BCL2 family member)
- MDM2 (MDM2 proto-oncogene)
- MGMT (O-6-methylguanine-DNA methyltransferase)
- MPZ (myelin protein zero)
- NOTCH1 (notch receptor 1)
- NPC1 (NPC intracellular cholesterol transporter 1)
- PDCD1 (programmed cell death 1)
- PEG3 (paternally expressed 3)
- PIK3CB (phosphatidylinositol-4,5-bisphosphate 3-kinase catalytic subunit beta)
- PIK3CD (phosphatidylinositol-4,5-bisphosphate 3-kinase catalytic subunit delta)
- PIK3CG (phosphatidylinositol-4,5-bisphosphate 3-kinase catalytic subunit gamma)
- PMAIP1 (phorbol-12-myristate-13-acetate-induced protein 1)
- PMP22 (peripheral myelin protein 22)
- PRKDC (protein kinase, DNA-activated, catalytic subunit)
- SIAH1 (siah E3 ubiquitin protein ligase 1)
- TIMP1 (TIMP metallopeptidase inhibitor 1)
- SCO2 (synthesis of cytochrome C oxidase 2)
- TUBB3 (tubulin beta 3 class III)
- WIF1 (Wnt inhibitory factor 1)
- DKK1 (dickkopf Wnt signaling pathway inhibitor 1)
- EPB41L3 (erythrocyte membrane protein band 4.1 like 3)
- BBC3 (BCL2 binding component 3)
- RRM2B (ribonucleotide reductase regulatory TP53 inducible subunit M2B)
- MED15 (mediator complex subunit 15)
- DEFB103B (defensin beta 103B)
- ZNF248 (zinc finger protein 248)
- GRHL2 (grainyhead like transcription factor 2)
- PPP1R2C (PPP1R2 family member C)
- VPS37A (VPS37A subunit of ESCRT-I)
- SIRPA (signal regulatory protein alpha)
- APOBEC3A (apolipoprotein B mRNA editing enzyme catalytic subunit 3A)
- NEIL2 (nei like DNA glycosylase 2)
- MIR146A (microRNA 146a)
- MIR187 (microRNA 187)
- MIR34A (microRNA 34a)
- DEFB103A (defensin beta 103A)
- MIR496 (microRNA 496)
- APOBEC3A_B (APOBEC3A and APOBEC3B deletion hybrid)

Disease: Malignant neoplasm of oropharynx
UMLS: C0153382
